Organism: Homo sapiens
Source: miEAA, miRTarBase mature

microRNAs (8):
- hsa-miR-26b-5p
- hsa-miR-8057
- hsa-miR-155-5p
- hsa-miR-2276-3p
- hsa-miR-6509-3p
- hsa-let-7b-5p
- hsa-miR-181a-2-3p
- hsa-miR-6722-5p

microRNA set: ARFIP2
